GO term: regulation of ER to Golgi vesicle-mediated transport
Species: Homo sapiens
Database: Gene Ontology annotations
Description: Any process that modulates the rate, frequency, or extent of ER to Golgi vesicle-mediated transport, the directed movement of substances from the endoplasmic reticulum (ER) to the Golgi, mediated by COP II vesicles. Small COP II coated vesicles form from the ER and then fuse directly with the cis-Golgi. Larger structures are transported along microtubules to the cis-Golgi.
Identifier: GO:0060628
Parent terms: is a regulation of intracellular transport; is a regulation of vesicle-mediated transport
Regulates: regulates endoplasmic reticulum to Golgi vesicle-mediated transport
Child terms with annotated genes: positive regulation of ER to Golgi vesicle-mediated transport (13)
Aspect: biological process
Evidence codes: IBA biological aspect of ancestor; IDA direct assay; IEA electronic annotation; IMP mutant phenotype; ISS sequence or structural similarity

Genes annotated directly (7):
- RINT1 (RAD50 interactor 1): involved in, IMP PMID:16571679
- SCFD1 (sec1 family domain containing 1): involved in, ISS
- LRRK2 (leucine rich repeat kinase 2): involved in, ISS; IEA
- GAS1 (growth arrest specific 1): involved in, IMP PMID:21357679; IBA
- YIPF5 (Yip1 domain family member 5): involved in, IMP PMID:33164986; IBA
- SHISA5 (shisa family member 5): involved in, IMP PMID:37816329
- RNF139 (ring finger protein 139): involved in, IDA PMID:19706601

Further genes annotated to more specific terms (13):
- PGAP1 (post-GPI attachment to proteins inositol deacylase 1)
- SAR1A (secretion associated Ras related GTPase 1A)
- SAR1B (secretion associated Ras related GTPase 1B)
- SEC13 (SEC13 homolog, nuclear pore and COPII component)
- SEC24A (SEC24 homolog A, COPII component)
- SEC24B (SEC24 homolog B, COPII component)
- SEC24C (SEC24 homolog C, COPII component)
- SEC24D (SEC24 homolog D, COPII component)
- SEC31A (SEC31 homolog A, COPII component)
- SEC31B (SEC31 homolog B, COPII component)
- SORL1 (sortilin related receptor 1)
- STX18 (syntaxin 18)
- TBC1D20 (TBC1 domain family member 20)
